# perinuclear endoplasmic reticulum lumen

Organism: Rattus norvegicus
Source: Gene Ontology annotations
Aspect: cellular component
Evidence codes: ISO sequence orthology; ISS sequence or structural similarity

The volume enclosed by the membranes of the perinuclear endoplasmic reticulum.

Genes annotated directly (1):
- Clu (clusterin): located in, ISS; ISO

Identifier: GO:0099020
Parent terms: is a endoplasmic reticulum lumen; part of perinuclear endoplasmic reticulum
